Organism: Danio rerio
Source: Gene Ontology annotations
Aspect: biological process
Evidence codes: IBA biological aspect of ancestor; ISS sequence or structural similarity

Genes annotated directly (1):
- ppp1r35 (protein phosphatase 1, regulatory subunit 35): involved in, ISS; IBA

GO term: positive regulation of centriole elongation
Any process that activates or increases the frequency, rate or extent of centriole elongation.
Identifier: GO:1903724
Synonyms: up regulation of centriole elongation; up-regulation of centriole elongation; upregulation of centriole elongation
Parent terms: is a positive regulation of centriole replication; is a regulation of centriole elongation
Regulates: positively regulates centriole elongation
